Gene list: Modification Of Postsynaptic Structure (GO:0099010) BP
Species: Homo sapiens
Database: Enrichr library SynGO 2024
Set type: genes with a curated synaptic location or function
Resource: https://www.syngoportal.org/

Genes (9):
ARHGAP44, CTTN, DLGAP3, DLGAP4, DRD1, FILIP1, RAP1B, SARM1, STAU1
